GO term: choline-phosphate cytidylyltransferase activity
Species: Saccharomyces cerevisiae S288C
Database: Gene Ontology annotations
Description: Catalysis of the reaction: CTP + choline phosphate = diphosphate + CDP-choline.
Identifier: GO:0004105
Synonyms: CTP:choline-phosphate cytidylyltransferase activity
Parent terms: is a cytidylyltransferase activity
Aspect: molecular function
Evidence codes: IBA biological aspect of ancestor; IDA direct assay; IEA electronic annotation; RCA reviewed computational analysis

Genes annotated directly (1):
- PCT1 (choline-phosphate cytidylyltransferase): enables, IDA PMID:2826147; IEA; IBA; RCA (part of phospholipid biosynthetic process; occurs in cytosol; has input hydron; has input choline phosphate(1-); has input CTP(4-)); 1 more
